# GO0090103 cochlea morphogenesis

Organism: Mus musculus
Source: miEAA, miRWalk GO mature

microRNAs (7):
mmu-miR-223-3p, mmu-miR-758-3p, mmu-miR-145a-5p, mmu-miR-7b-5p, mmu-miR-182-5p, mmu-miR-124-3p, mmu-miR-324-3p
